GO term: antigen processing and presentation of exogenous peptide antigen via MHC class II
Species: Rattus norvegicus
Database: Gene Ontology annotations
Description: The process in which an antigen-presenting cell expresses a peptide antigen of exogenous origin on its cell surface in association with an MHC class II protein complex. The peptide antigen is typically, but not always, processed from a whole protein.
Identifier: GO:0019886
Synonyms: exogenous peptide antigen processing and presentation via MHC class II
Parent terms: is a antigen processing and presentation of exogenous peptide antigen; is a antigen processing and presentation of peptide antigen via MHC class II
Aspect: biological process
Evidence codes: IBA biological aspect of ancestor; IDA direct assay; IEA electronic annotation; ISO sequence orthology; ISS sequence or structural similarity

Genes annotated directly (12):
- Lgmn (legumain): involved in, ISS; ISO
- Pikfyve (phosphoinositide kinase, FYVE-type zinc finger containing): involved in, ISO
- RT1-Db1 (RT1 class II, locus Db1): acts upstream of or within, ISO | involved in, IBA; ISO
- Ctse (cathepsin E): involved in, IDA PMID:8491674; IBA; ISO
- RT1-Ha (RT1 class II, locus Ha): involved in, IBA; IEA; ISO
- Ctss (cathepsin S): involved in, ISS; ISO
- B2m (beta-2 microglobulin): involved in, IBA
- RT1-DMb (RT1 class II, locus DMb): acts upstream of or within, ISO | involved in, IEA; ISO
- RT1-Bb (RT1 class II, locus Bb): acts upstream of or within, ISO | involved in, IBA; ISO
- RT1-Da (RT1 class II, locus Da): involved in, ISO
- RT1-Ba (RT1 class II, locus Ba): acts upstream of or within, ISO | involved in, IBA
- RT1-B (RT1 class II, locus B): involved in, IBA

Genes annotated directly: acts upstream of or within, ISO (8):
- Traf6 (TNF receptor associated factor 6)
- Ifi30 (IFI30, lysosomal thiol reductase)
- RT1-DOa (RT1 class II, locus DOa)
- Cd74 (CD74 molecule)
- Fcgr2b (Fc gamma receptor 2B)
- RT1-DMa (RT1 class II, locus DMa)
- Unc93b1 (unc-93B1 regulator of TLR signaling)
- Fcer1g (Fc epsilon receptor Ig)
